# hsa-miR-3128

Organism: Homo sapiens
Source: Harmonizome dataset TargetScan Predicted Conserved microRNA Targets
Set type: microRNA
Association: target gene-microRNA associations predicted using conserved miRNA seed sequences
Measurement: association by computational motif search

Genes (359):
OSTF1, PTPRG, CPPED1, PPP3CB, RAB6B, NOB1, SPTLC2, C1orf198, VDR, SOD1, PFKFB3, UBE2D2, NF1, ERP44, BTRC, KLC1, DAAM1, FLJ45513, CCDC25, HMGCLL1, MED28, VEZT, CDK12, STX12, EGLN1,
TAF15, DOK1, SLC17A5, MEX3A, EGLN3, WNK1, ASAP2, ABRAXAS2, TMED10, MYOD1, DESI2, PITHD1, PRKAA1, UBOX5, FAM133B, TRIL, DCUN1D4, ZSCAN2, SAXO6, KATNBL1, ARID1A, KMT5A, ATP6V0A2, RIT1, YLPM1,
SFT2D3, CLYBL, TPD52L3, PARVA, SLC35F1, ARHGAP29, CAMK2A, TGFB2, ZBTB33, SGPL1, FAM76B, RAPGEF2, SLC17A8, SORCS1, ACTN2, SEMA3A, CACNG4, SATB2, PCDH9, MSRB3, IGF1R, ABRAXAS1, XKR6, WWC2, ZFAND3,
UNC13C, ZNF423, RAC1, MED14, ZSWIM5, CCAR2, AGPAT4, RAB23, ATP1B1, MBNL2, PHACTR2, GFAP, CTNND1, PLA2G12B, WWP2, TADA2B, MOB3C, ARHGEF9, CNOT2, SLC45A3, CCND2, INSIG2, CANX, MAPK10, NSD2,
RND2, PAX7, ENAH, ACVR1, MIMS2, KLF3, ELAVL3, PKD1L1, EPB41L4B, MRGBP, PIK3R3, TAF1, CNTNAP2, SLITRK3, SLC5A3, MAP3K7CL, VAMP4, CLASP2, SLC30A7, SLC2A13, STXBP5L, HAPSTR1, NBEA, ARHGAP18, EI24,
ITGA5, ADPRS, REPS2, VPS39, MDGA1, DLG2, RALBP1, NR5A2, ANKRD6, YWHAH, OLA1, KRT32, STX6, PTPN14, YY1, HYCC2, EIF2S1, UBE2QL1, ARMCX3, AWAT2, PROK2, RBM12, TCEAL6, USP27X, ORMDL2,
NEK4, TMEM201, LIG3, NDRG3, SLC6A6, FOXJ3, PSTPIP2, SNX9, CDH11, TCEAL3, ABI2, EML5, PHF21A, HSPA12A, RDH11, COBLL1, RORA, RBMS1, BAGE2, TMEM63C, TBP, E2F3, BAGE3, LSM5, MLLT11,
RNMT, RIPOR2, GID4, TMEM151B, ATP2B1, PTP4A1, MAN1A2, ZDHHC22, SV2B, SAMD12, SDK2, ATG101, SENP3, SNX13, LMNB2, CDS1, ATG14, GADL1, XDH, DCUN1D3, TESK2, CCP110, FBXW2, RBM19, CDC27,
SON, SPTY2D1, PCYT1B, MAPRE1, ERLIN2, TCF19, ASIC2, NRK, BAGE5, BAGE4, HP1BP3, CDC42BPA, PIK3R1, CDX2, ACP3, TPD52, CEP128, DAZAP2, ARHGEF2, SLC7A11, PPP1CC, SLC39A10, NLGN4X, ZBTB44, SLC1A2,
KPLCE, MBNL1, HOMER1, PRICKLE2, ORMDL3, TMOD2, IFRD1, GPC6, PSMB2, MIDEAS, KDM7A, PPP1R14C, ALKBH5, HELZ, RPS6KA3, BICD2, PTPN1, PAG1, UBXN7, TFDP2, TP53INP2, PSAP, NR2C2, NPAS3, C6orf120,
NPNT, GEMIN8, SRC, TENT4A, NUFIP2, WBP1L, KIF1C, GPD2, THAP11, ELAVL1, AGGF1, ADCY2, SETD5, QTMAN, AEBP2, IFT70A, ZNF608, SOS1, RALGPS2, NOS1, MAP2, SUSD5, NUP50, NDST1, NPTXR,
ZCCHC17, TCF4, ZKSCAN1, MXD4, ARFIP2, CDC42EP4, CRTAP, HRH1, TSN, CFL1, PYGO2, BSN, RAP2B, PIGU, ZNF48, PRRG4, ADCY6, GJA3, ZDHHC23, CUX1, KIAA1328, STK40, CACUL1, CCND1, SERINC5,
USP47, GPD1, GPR83, NRIP3, PRR14L, EFNB1, FRMPD4, MTMR3, STK4, BCL11A, REEP1, WDTC1, PURB, CSRNP1, POU2AF1, BACH2, ST6GAL2, IP6K1, FAM117B, APOLD1, NXPE3, AP3S2, BBX, CTIF, ARPIN-AP3S2,
FRS2, CCDC6, MLH3, SRRM4, ARFGEF3, TNRC6B, C1orf21, FBXO33, PHF21B, DNAJC18, ZNF704, PLEKHM3, RRP15, GIGYF2, SRGAP1, KLHL15, SHROOM4, PREPL, ABLIM1, MYO1D, CNP, N4BP3, HIF1AN, CSNK1G1, CASK,
SPRY3, KLF13, STRBP, EIF5, SMIM13, TRAM2, PI4K2A, E2F2, LPP

Link: http://www.targetscan.org/cgi-bin/targetscan/vert_70/targetscan.cgi?mirg=hsa-miR-3128
